# LINC00871

Organism: Homo sapiens
Source: Enrichr library lncHUB lncRNA Co-Expression
Set type: genes whose expression correlates most with the named gene across public RNA-seq samples
Resource: https://amp.pharm.mssm.edu/lnchub/

Genes (100):
- AGBL5 (AGBL carboxypeptidase 5)
- AKAP19 (A-kinase anchoring protein 19)
- ALG3 (ALG3 alpha-1,3- mannosyltransferase)
- AMN1 (antagonist of mitotic exit network 1 homolog)
- ANKRD65 (ankyrin repeat domain 65)
- APEX1 (apurinic/apyrimidinic endodeoxyribonuclease 1)
- BANF1 (barrier to autointegration nuclear assembly factor 1)
- C12orf56 (chromosome 12 open reading frame 56)
- C1D (C1D nuclear receptor corepressor)
- CCNA1 (cyclin A1)
- CHODL (chondrolectin)
- CMTM7 (CKLF like MARVEL transmembrane domain containing 7)
- COP1 (COP1 E3 ubiquitin ligase)
- CRIPT (CXXC repeat containing interactor of PDZ3 domain)
- CTXN1 (cortexin 1)
- DAPL1 (death associated protein like 1)
- DIPK2A (divergent protein kinase domain 2A)
- DNAAF2 (dynein axonemal assembly factor 2)
- DNAJB13 (DnaJ heat shock protein family (Hsp40) member B13)
- DOK5 (docking protein 5)
- DPY30 (dpy-30 histone methyltransferase complex regulatory subunit)
- DUSP11 (dual specificity phosphatase 11)
- EMX2 (empty spiracles homeobox 2)
- ESPN (espin)
- EYA2 (EYA transcriptional coactivator and phosphatase 2)
- FAM171A2 (family with sequence similarity 171 member A2)
- FAM181A (family with sequence similarity 181 member A)
- FAM90A1 (family with sequence similarity 90 member A1)
- FBXO21 (F-box protein 21)
- FOLR1 (folate receptor alpha)
- GPR39 (G protein-coupled receptor 39)
- GTF3C3 (general transcription factor IIIC subunit 3)
- HOXD3 (homeobox D3)
- HOXD4 (homeobox D4)
- IFT70B (intraflagellar transport 70B)
- IGFBP2 (insulin like growth factor binding protein 2)
- ISYNA1 (inositol-3-phosphate synthase 1)
- KCNK15 (potassium two pore domain channel subfamily K member 15)
- KCTD1 (potassium channel tetramerization domain containing 1)
- KLHL14 (kelch like family member 14)
- LEMD1 (LEM domain containing 1)
- LIMS3 (LIM zinc finger domain containing 3)
- LIMS4 (LIM zinc finger domain containing 4)
- LIPT2 (lipoyl(octanoyl) transferase 2)
- LPAR3 (lysophosphatidic acid receptor 3)
- LRRTM1 (leucine rich repeat transmembrane neuronal 1)
- LYPD1 (LY6/PLAUR domain containing 1)
- LYPD6B (LY6/PLAUR domain containing 6B)
- M1AP (meiosis 1 associated protein)
- MEIS1 (Meis homeobox 1)
- MIF (macrophage migration inhibitory factor)
- MIX23 (mitochondrial matrix import factor 23)
- MLF1 (myeloid leukemia factor 1)
- MRPL3 (mitochondrial ribosomal protein L3)
- MTX2 (metaxin 2)
- NBDY (negative regulator of P-body association)
- NR2F6 (nuclear receptor subfamily 2 group F member 6)
- NXNL2 (nucleoredoxin like 2)
- OR1M1 (olfactory receptor family 1 subfamily M member 1)
- OST4 (oligosaccharyltransferase complex subunit 4, non-catalytic)
- OTUB1 (OTU deubiquitinase, ubiquitin aldehyde binding 1)
- PARS2 (prolyl-tRNA synthetase 2, mitochondrial)
- PEPD (peptidase D)
- POLR2H (RNA polymerase II, I and III subunit H)
- PRICKLE3 (prickle planar cell polarity protein 3)
- PRKRA (protein activator of interferon induced protein kinase EIF2AK2)
- PRR7 (proline rich 7, synaptic)
- PRSS21 (serine protease 21)
- RBM38 (RNA binding motif protein 38)
- RCN2 (reticulocalbin 2)
- RHEB (Ras homolog, mTORC1 binding)
- RNF212B (ring finger protein 212B)
- RNF7 (ring finger protein 7)
- RPS10 (ribosomal protein S10)
- RPS7 (ribosomal protein S7)
- SDHAF3 (succinate dehydrogenase complex assembly factor 3)
- SINHCAF (SIN3-HDAC complex associated factor)
- SIX4 (SIX homeobox 4)
- SLC13A3 (solute carrier family 13 member 3)
- SLC22A8 (solute carrier family 22 member 8)
- SLC34A3 (solute carrier family 34 member 3)
- SOX12 (SRY-box transcription factor 12)
- SOX17 (SRY-box transcription factor 17)
- SPON1 (spondin 1)
- STMP1 (short transmembrane mitochondrial protein 1)
- TGIF2 (TGFB induced factor homeobox 2)
- TIMMDC1 (translocase of inner mitochondrial membrane domain containing 1)
- TMEM179B (transmembrane protein 179B)
- TPGS2 (tubulin polyglutamylase complex subunit 2)
- UBE2E3 (ubiquitin conjugating enzyme E2 E3)
- UCP2 (uncoupling protein 2)
- USP39 (ubiquitin specific peptidase 39)
- VDAC2 (voltage dependent anion channel 2)
- WDR77 (WD repeat domain 77)
- WT1 (WT1 transcription factor)
- XXYLT1 (xyloside xylosyltransferase 1)
- ZNF467 (zinc finger protein 467)
- ZNF503 (zinc finger protein 503)
- ZNF556 (zinc finger protein 556)
- ZNF738 (zinc finger protein 738)
